Organism: Homo sapiens
Source: Enrichr library PFOCR Pathways 2023
Set type: genes read from a pathway figure of a published paper
Resource: https://pfocr.wikipathways.org/

Genes (19):
- SMAD4 (SMAD family member 4)
- STRAP (serine/threonine kinase receptor associated protein)
- ADAM17 (ADAM metallopeptidase domain 17)
- TRAF6 (TNF receptor associated factor 6)
- SMURF1 (SMAD specific E3 ubiquitin protein ligase 1)
- BAMBI (BMP and activin membrane bound inhibitor)
- SMURF2 (SMAD specific E3 ubiquitin protein ligase 2)
- PDK1 (pyruvate dehydrogenase kinase 1)
- WWP1 (WW domain containing E3 ubiquitin protein ligase 1)
- DAB2 (DAB adaptor protein 2)
- CDH5 (cadherin 5)
- ITCH (itchy E3 ubiquitin protein ligase)
- HGS (hepatocyte growth factor-regulated tyrosine kinase substrate)
- SMAD7 (SMAD family member 7)
- ROCK2 (Rho associated coiled-coil containing protein kinase 2)
- XIAP (X-linked inhibitor of apoptosis)
- SKI (SKI proto-oncogene)
- USP15 (ubiquitin specific peptidase 15)
- CD44 (CD44 molecule (IN blood group))

Set: PMC4240271 F1
Study: PMC4240271
